# cellular response to glucose starvation

Organism: Homo sapiens
Source: Harmonizome dataset GO Biological Process Annotations 2023
Set type: biological process
Association: gene-biological process associations from curated gene annotations
Measurement: association by literature curation

Any process that results in a change in state or activity of a cell (in terms of movement, secretion, enzyme production, gene expression, etc.) as a result of deprivation of glucose. (Gene Ontology, GO_0042149)

Genes (43):
- ASNS (asparagine synthetase (glutamine-hydrolyzing))
- ATF4 (activating transcription factor 4)
- ATG14 (autophagy related 14)
- BECN1 (beclin 1)
- BHLHA15 (basic helix-loop-helix family member a15)
- CPEB4 (cytoplasmic polyadenylation element binding protein 4)
- EIF2AK3 (eukaryotic translation initiation factor 2 alpha kinase 3)
- FOXO3 (forkhead box O3)
- HNRNPA1 (heterogeneous nuclear ribonucleoprotein A1)
- HSPA5 (heat shock protein family A (Hsp70) member 5)
- IFI16 (interferon gamma inducible protein 16)
- ITFG2 (integrin alpha FG-GAP repeat containing 2)
- KAT5 (lysine acetyltransferase 5)
- KICS2 (KICSTOR subunit 2)
- KPTN (kaptin, actin binding protein)
- MTMR3 (myotubularin related protein 3)
- MYBBP1A (MYB binding protein 1a)
- NUAK1 (NUAK family kinase 1)
- NUAK2 (NUAK family kinase 2)
- PICK1 (protein interacting with PRKCA 1)
- PIK3C3 (phosphatidylinositol 3-kinase catalytic subunit type 3)
- PIK3R4 (phosphoinositide-3-kinase regulatory subunit 4)
- PLIN2 (perilipin 2)
- PLIN3 (perilipin 3)
- PMAIP1 (phorbol-12-myristate-13-acetate-induced protein 1)
- PRKAA1 (protein kinase AMP-activated catalytic subunit alpha 1)
- PRKAA2 (protein kinase AMP-activated catalytic subunit alpha 2)
- RRP8 (ribosomal RNA processing 8)
- SESN1 (sestrin 1)
- SESN2 (sestrin 2)
- SESN3 (sestrin 3)
- SH3GLB1 (SH3 domain containing GRB2 like, endophilin B1)
- SIRT1 (sirtuin 1)
- SUV39H1 (SUV39H1 histone lysine methyltransferase)
- SZT2 (SZT2 subunit of KICSTOR complex)
- TBL2 (transducin beta like 2)
- TP53 (tumor protein p53)
- TSSK1B (testis specific serine kinase 1B)
- TSSK2 (testis specific serine kinase 2)
- TSSK3 (testis specific serine kinase 3)
- TSSK6 (testis specific serine kinase 6)
- XBP1 (X-box binding protein 1)
- ZC3H12A (zinc finger CCCH-type containing 12A)

Link: http://amigo.geneontology.org/amigo/term/GO_0042149
